PTP1B_KO_EGF vs basal_MEF (Mouse) [18515860]
Mus musculus (genes given as human orthologs), Harmonizome dataset SILAC Phosphoproteomics Signatures of Differentially Phosphorylated Proteins for Protein Ligands

Study: PMID:18515860
Set type: ligand (protein) perturbation
Association: protein-ligand (protein) associations by differential phosphorylation of protein following treatment of cells with ligand
Measurement: protein phosphorylation by SILAC

Increased phosphorylation (65):
DDR2, DOK1, SPRY1, ERBB2, EPN2, ANKS1A, DAB2, SLC38A2, CYLD, PIK3R2, VAV3, TNS2, SLC12A4, KIRREL1, GIT2, PDGFA, MAPK14, PTPN11, IFITM3, GAREM1, EPHB3, ZDHHC8, GAB1, GJA1, HGS,
FER, NECTIN2, ANKRD13A, PEAK1, EGFR, TJP1, ITSN2, MAPK7, MAPK1, PLCG1, TNS1, EPHA4, CTTN, RAB1A, TNS3, PIK3CA, PTK2, PARD3, GAB2, TNK2, SHANK2, MAPK3, SHC1, PIK3R1, EPHB2,
INPPL1, SH3PXD2A, FYN, GIT1, MEGF10, SHB, CBL, GRB2, CTNND1, LPP, ARHGAP5, TOM1, ADGRL2, PDGFRB, SPRED2

Decreased phosphorylation (6):
AXL, EPHB4, FGFR1, NEDD9, OPHN1, PIK3R3
